Organism: Xenopus laevis
Source: Alliance of Genome Resources disease annotations
Evidence codes: IEA electronic annotation

Associated genes (2):
- rcc1.L (regulator of chromosome condensation 1 L homeolog): implicated via orthology, IEA based on RCC1 (Hsa)
- rcc1.S (regulator of chromosome condensation 1 S homeolog): implicated via orthology, IEA based on RCC1 (Hsa)

Disease: infection-induced acute-onset axonal neuropathy
A motor neuron disease characterized by acute onset of progressive muscle weakness and axonal sensorimotor neuropathy following an infection or febrile episode in infancy or early childhood that has material basis in homozygous or compound heterozygous mutation in the RCC1 gene on chromosome 1p35. Affected individuals may have progressive cerebral and cerebellar atrophy and may have recurrent episodes resulting in loss of ambulation, long-term ventilatory support, or early death.
Identifier: DOID:0070798
Synonyms: IIAAN
Parent terms: is a autosomal recessive disease; is a motor neuron disease; is a axonal neuropathy
